Organism: Mus musculus
Source: Gene Ontology annotations
Aspect: biological process
Evidence codes: IDA direct assay; IMP mutant phenotype

Genes annotated directly (7):
- Ap3b1 (adaptor-related protein complex 3, beta 1 subunit): involved in, IMP (occurs in dendritic cell) PMID:22560444
- Cd83 (CD83 antigen): acts upstream of or within, IMP (occurs in blood; positively regulates CD4-positive, alpha-beta T cell differentiation) PMID:15322158; IMP (occurs in spleen; positively regulates CD4-positive, alpha-beta T cell differentiation) PMID:15322158; IMP (occurs in bone marrow; positively regulates CD4-positive, alpha-beta T cell differentiation) PMID:15322158
- Nckap1l (NCK associated protein 1 like): involved in, IMP PMID:19015308
- Sash3 (SAM and SH3 domain containing 3): acts upstream of or within, IMP (positively regulates CD4-positive, alpha-beta T cell differentiation) PMID:16227612
- Socs1 (suppressor of cytokine signaling 1): involved in, IMP PMID:24880459
- Tnfsf4 (tumor necrosis factor (ligand) superfamily, member 4): involved in, IDA PMID:20639485
- Zbtb7b (zinc finger and BTB domain containing 7B): involved in, IMP PMID:24880459

Further genes annotated to more specific terms (30):
- Anxa1 (annexin A1)
- Brd2 (bromodomain containing 2)
- Brd4 (bromodomain containing 4)
- Ccl19 (C-C motif chemokine ligand 19)
- Ccr2 (C-C motif chemokine receptor 2)
- Ccr7 (C-C motif chemokine receptor 7)
- Ep300 (E1A binding protein p300)
- Foxp3 (forkhead box P3)
- Gimap3 (GTPase, IMAP family member 3)
- Gimap5 (GTPase, IMAP family member 5)
- Gpr65 (G-protein coupled receptor 65)
- Hlx (H2.0-like homeobox)
- Il18 (interleukin 18)
- Il23a (interleukin 23, alpha subunit p19)
- Il2rg (interleukin 2 receptor, gamma chain)
- Il4ra (interleukin 4 receptor, alpha)
- Il6 (interleukin 6)
- Irf1 (interferon regulatory factor 1)
- Klhl25 (kelch-like 25)
- Malt1 (MALT1 paracaspase)
- Mir326 (microRNA 326)
- Nfkbid (nuclear factor of kappa light polypeptide gene enhancer in B cells inhibitor, delta)
- Nfkbiz (nuclear factor of kappa light polypeptide gene enhancer in B cells inhibitor, zeta)
- Nlrp3 (NLR family, pyrin domain containing 3)
- Opa1 (OPA1, mitochondrial dynamin like GTPase)
- Prkcz (protein kinase C, zeta)
- Rara (retinoic acid receptor, alpha)
- Ripk2 (receptor (TNFRSF)-interacting serine-threonine kinase 2)
- Shb (src homology 2 domain-containing transforming protein B)
- Socs5 (suppressor of cytokine signaling 5)

GO term: positive regulation of CD4-positive, alpha-beta T cell differentiation
Any process that activates or increases the frequency, rate or extent of CD4-positive, alpha-beta T cell differentiation.
Identifier: GO:0043372
Synonyms: positive regulation of CD4-positive T lymphocyte differentiation; positive regulation of CD4-positive T-cell differentiation; positive regulation of CD4-positive T-lymphocyte differentiation; positive regulation of CD4-positive, alpha beta T cell differentiation; positive regulation of CD4-positive, alpha beta T lymphocyte differentiation; positive regulation of CD4-positive, alpha beta T-cell differentiation
Parent terms: is a regulation of CD4-positive, alpha-beta T cell differentiation; is a positive regulation of alpha-beta T cell differentiation; is a positive regulation of CD4-positive, alpha-beta T cell activation
Regulates: positively regulates CD4-positive, alpha-beta T cell differentiation
Child terms with annotated genes: positive regulation of CD4-positive, CD25-positive, alpha-beta regulatory T cell differentiation (5); positive regulation of T-helper cell differentiation (26)
